GO term: cytoskeletal motor regulator activity
Species: Schizosaccharomyces pombe
Database: Gene Ontology annotations
Description: Binds to and modulates the activity of a motor protein.
Identifier: GO:0140659
Parent terms: is a molecular function regulator activity
Aspect: molecular function
Evidence codes: EXP inferred from experiment; IBA biological aspect of ancestor

Genes annotated directly (1):
- rlc1 (myosin II regulatory light chain Rlc1): enables, EXP (has input myo2) PMID:19570908; IBA
